Transcription factor: ZNF764 (zinc finger protein 764)
Species: Homo sapiens
Database: ChEA3 tissue library, fibroblast
Content: genes co-expressed with the factor in samples of this tissue

Co-expressed genes (300):
EXPH5, CDKL5, PDHX, SLAMF6, CTB-50L17.14, GRIN3B, BTNL9, GRM6, SEPTIN9, MGC2752, UBXN11, RPL21P119, DAPL1, EPHA10, RNASEK-C17orf49, ZBTB8B, LDHBP1, SLC60A1, KCTD18, TOMM7, BNIPL, CSMD3, TRPM3, RP11-52B19.10, UBA52,
RP11-461G12.2, CARM1LP, OR7E39P, RP5-1068B5.1, GPR132, PFKFB1, OR7E43P, ITGAL, KCNH6, CFAP418, RP11-475C16.1, FUT1, NDUFS6, LRG1, ZNF713, HOATZ, CCDC144CP, DNAH17, SKAP2, RPS24P8, RP11-77H9.1, PIAS1, COL9A1, OLAH, QTRT1,
SLC9B1, RP11-244F12.1, SCN3B, MRPL48, KLHL35, FAM27D1, KCNG4, RP13-383K5.4, ART3, SKP1P1, C5AR1, AC074019.2, MT-CYB, MCUR1, CAPNS2, C6orf141, CXCR2, RP11-346D6.4, PAQR6, DENND5B, TBX6, CCDC27, CMB9-22P13.1, CHST12, ZNF630,
RP11-486A14.1, AMD1P4, RSPH3, STX16, GSTM1, MYO18A, TRIM69, AUNIP, TOR1A, RPL31P2, RP3-393P12.1, SPMIP8, BRI3BP, RP11-58E21.1, PLA2G2C, LRRC46, GSDMA, ZNF154, RPL32P3, LAT2, ZNF554, ASB18, PTGES3L, MSRB2, PRMT8,
CHEK1, POLM, EFHB, RP11-234A1.1, CYP4B1, PARD6G, MINAR2, ACACB, MED18, RPL10P3, MPIG6B, AIRE, SLC35A3, LRRC57, ATAD5, RP11-2I17.1, SLC52A1, HCAR1, RP11-758N13.3, ATG9B, ZNF470, FKBP2, C2orf92, LY6G5B, POLR2J2,
ZNF180, TINCR, NME6, COX7C, SPIRE2, MFSD2B, BASP1, ZIK1P1, KCTD9P2, CLN3, C1orf210, CFAP92, GTF2IP1, PPP5D1P, P2RX5-TAX1BP3, RP11-483G21.3, MILR1, MRPS33, BCAS1, STKLD1, DDX51, CTC-454I21.3, FRMD4B, ATP5MF, MYOZ3,
KCTD9P4, BEX3, SFMBT1, ZNF431, KCNJ11, PRRT3, P3H4, ZNF90, RPL21P131, CHFR, AC005154.7, MTND3P8, OR2AS2P, RPL32P14, SLC20A1P2, CTD-3073N11.5, TSPY14P, OR9G4, OR5BQ1P, KRTAP22-1, POU5F1P7, IGHV3-25, IGLVIV-59, RAB9AP2, RAB9AP5,
LLNLF-191E4.2, RP1-91N13.1, SNRPFP3, RP11-432M8.20, XKRY, RP4-657M3.2, IGHVII-51-2, RP11-100N3.2, RP5-1021I20.7, IGKV2OR2-1, DNAJC19P2, IGKV2D-10, IGHJ2P, IGHVII-26-2, IGHVII-33-1, IGLV3-30, RP11-163I18.2, RP11-373F14.2, CDY2B, CYP3A54P, GU182351.11, IGHVII-53-1, IGHV1OR16-4, MTND3P20, RP11-5K16.3,
CTB-83J4.3, RP11-373F14.1, IGLVI-20, RP11-17E15.1, RP11-536P16.3, UBE2V1P10, AC010655.1, AC007967.2, KRTAP20-4, TSPY23P, RP11-593P24.4, RP11-284H12.1, RP11-73B8.3, IGHD2OR15-2A, IGHD2OR15-2B, CYP4A43P, RP11-448N11.3, MTCO1P56, RP11-139F9.1, RP11-344N17.13, RP11-42I10.3, RP11-790L1.3, RP11-812E19.12, YWHAEP2, ELOCP9,
RP11-762J3.1, RP11-408E5.8, AC103563.5, AC005042.1, AC006499.9, AC007322.5, AC008622.1, AC008641.1, AC008746.10, AC010154.2, AC010518.3, AC011380.1, AC012363.1, AC015818.6, AC016734.1, AC017019.1, AC018902.1, AC022210.1, AC026449.1, AC055866.1, AC063956.1, AC063956.2, AC069499.1, AC073130.2, AC087499.8,
AC098784.1, AC104581.1, AC105009.1, AL135842.1, AL138751.1, AL158839.1, AL162426.1, AL356135.1, AP001888.1, CH17-184J24.3, CH17-184J24.4, CH17-184J24.5, CH17-212P11.6, CH17-220P3.1, CH17-220P3.2, CH17-220P3.3, CR759815.1, CR847794.1, CT476828.1, CT476828.10, CT476828.12, CT476828.13, CT476828.14, CT476828.15, CT476828.16,
CT476828.17, CT476828.18, CT476828.19, CT476828.2, CT476828.23, CT476828.24, CT476828.25, CT476828.3, CT476828.4, CT476828.6, CT476828.7, CT476828.8, CT476828.9, CTD-2057D4.2, CTD-3216D2.4, CYP3A137P, DASS-397D15.4, DASS-397D15.5, DEFA1B, DUX4L12, FAM197Y1P, GS1-388B5.8, GU182339.6, GU182343.5, GU182352.6
